Organism: Arabidopsis thaliana
Source: Gene Ontology annotations (part 1 of 2)
Aspect: cellular component
Evidence codes: HDA high-throughput direct assay; IBA biological aspect of ancestor; IDA direct assay; IEA electronic annotation; IMP mutant phenotype; IPI physical interaction; ISS sequence or structural similarity

Genes annotated directly (557):
- AAC1: located in, HDA PMID:12938931
- AAC2: located in, HDA PMID:12938931
- AAC3: located in, HDA PMID:12938931
- AAE15: located in, HDA PMID:12766230; HDA PMID:12938931; HDA PMID:20061580
- AAE16: located in, HDA PMID:12938931; HDA PMID:20061580
- ABA1: located in, HDA PMID:12938931; HDA PMID:20061580
- ABA4: is active in, IBA | located in, HDA PMID:12766230
- ABCB25: located in, HDA PMID:12938931; HDA PMID:20061580
- ABCB26: located in, HDA PMID:20061580
- ABCB28: located in, HDA PMID:12766230; HDA PMID:12938931; HDA PMID:20061580
- ABCB29: located in, HDA PMID:12938931; HDA PMID:20061580
- ABCG7: located in, HDA PMID:20061580
- ABCI10: is active in, IBA | located in, HDA PMID:12938931
- ABCI11: is active in, IBA | located in, HDA PMID:20061580
- ABCI14 (trigalactosyldiacylglycerol 1): located in, IDA PMID:16199613; HDA PMID:20061580
- ABCI15: located in, HDA PMID:12766230; HDA PMID:12938931; HDA PMID:20061580
- accD: located in, HDA PMID:12766230; HDA PMID:20061580
- ACD1: located in, HDA PMID:20061580
- ACD1-LIKE (ACD1-like protein): located in, HDA PMID:12766230; HDA PMID:20061580
- ACD2: located in, HDA PMID:12938931
- ACP4: located in, HDA PMID:12938931; HDA PMID:20061580
- ACR11: located in, HDA PMID:12938931; HDA PMID:20061580
- ACT11: located in, HDA PMID:20061580
- ACT12 (actin-12): located in, HDA PMID:20061580
- ACT7: located in, HDA PMID:20061580
- ACT8: located in, HDA PMID:20061580
- AGY1: located in, HDA PMID:12938931
- ALDH3I1: located in, HDA PMID:20061580
- ANTR2: located in, HDA PMID:20061580; IDA PMID:25557369
- AOC1: located in, HDA PMID:12938931; HDA PMID:20061580
- AOC2: located in, HDA PMID:12938931; HDA PMID:20061580
- AOR: located in, HDA PMID:12938931
- AOS: located in, HDA PMID:12766230; HDA PMID:12938931; HDA PMID:20061580
- APE1 (acclimation of photosynthesis to environment): located in, HDA PMID:20061580
- APE2: located in, HDA PMID:12766230; HDA PMID:12938931; HDA PMID:20061580
- APG1 (S-adenosyl-L-methionine-dependent methyltransferases superfamily protein): located in, HDA PMID:12766230; HDA PMID:12938931; HDA PMID:20061580
- APL1: located in, HDA PMID:12938931
- APX3: located in, HDA PMID:12766230; HDA PMID:12938931
- ARC6: located in, HDA PMID:12938931; HDA PMID:20061580
- ASP5: located in, HDA PMID:12938931
- AT1G01080: located in, HDA PMID:12938931
- AT1G04420: located in, HDA PMID:12938931
- AT1G06380: located in, HDA PMID:12938931
- AT1G06690: located in, HDA PMID:12766230; HDA PMID:12938931; HDA PMID:20061580
- AT1G07120: located in, HDA PMID:12938931
- AT1G08530: located in, HDA PMID:20061580
- AT1G09130: located in, HDA PMID:12938931; HDA PMID:20061580
- AT1G11860: located in, HDA PMID:12938931
- AT1G12230: located in, HDA PMID:20061580
- AT1G13930: located in, HDA PMID:12938931
- AT1G15140: located in, HDA PMID:12938931
- AT1G16080: located in, HDA PMID:12938931
- AT1G16790: located in, HDA PMID:12938931; HDA PMID:20061580
- AT1G24360: located in, HDA PMID:12938931
- AT1G26130: located in, HDA PMID:12938931
- AT1G27695 (glycine-rich protein): is active in, IBA | located in, IDA PMID:26410300
- AT1G31410: located in, HDA PMID:20061580
- AT1G33120 (Ribosomal protein L6 family): located in, HDA PMID:12938931
- AT1G33810: located in, HDA PMID:12938931; HDA PMID:20061580
- AT1G36390: located in, IDA PMID:30927692
- AT1G42960: located in, HDA PMID:12766230; HDA PMID:12938931; HDA PMID:20061580
- AT1G51110: located in, HDA PMID:20061580
- AT1G52510: located in, HDA PMID:12938931; HDA PMID:20061580
- AT1G54520: located in, IDA PMID:29016945; IEA
- AT1G55930: located in, HDA PMID:20061580
- AT1G60690 (NAD(P)-linked oxidoreductase superfamily protein): located in, HDA PMID:12938931
- AT1G63770 (Peptidase M1 family protein): located in, HDA PMID:12938931
- AT1G64680: located in, HDA PMID:20061580
- AT1G67120: located in, HDA PMID:12938931
- AT1G67700: located in, HDA PMID:12938931; HDA PMID:20061580
- AT1G71500: located in, HDA PMID:12938931
- AT1G74470: located in, HDA PMID:12938931
- AT1G74640 (alpha/beta-Hydrolases superfamily protein): located in, HDA PMID:12938931
- AT1G76370: located in, HDA PMID:12938931
- AT1G76405: located in, IDA PMID:12177442; HDA PMID:12766230
- AT1G78180 (Mitochondrial substrate carrier family protein): located in, HDA PMID:20061580
- AT1G78560: located in, IDA PMID:19542295; IEA
- AT1G78620 (integral membrane protein (Protein of unknown function DUF92, transmembrane)): located in, HDA PMID:12766230; HDA PMID:20061580
- AT1G80030: located in, HDA PMID:20061580
- AT1G80380: located in, HDA PMID:12938931
- AT2G01220: located in, HDA PMID:12938931
- AT2G04700: located in, HDA PMID:20061580
- AT2G07698: located in, HDA PMID:12938931
- AT2G11910: located in, HDA PMID:12938931
- AT2G17695: located in, HDA PMID:20061580
- AT2G21340: is active in, IBA | located in, HDA PMID:20061580; IDA PMID:26055508
- AT2G21385: located in, HDA PMID:12938931
- AT2G22360: located in, HDA PMID:20061580
- AT2G24020 (Putative BCR, YbaB family COG0718): located in, HDA PMID:12938931; HDA PMID:20061580
- AT2G25625: is active in, IBA | located in, IDA PMID:25538186; IEA
- AT2G27680: located in, HDA PMID:12938931
- AT2G32040: located in, IDA PMID:16162503
- AT2G34460: located in, HDA PMID:12766230; HDA PMID:12938931; HDA PMID:20061580
- AT2G34590: located in, HDA PMID:12766230
- AT2G36835: located in, HDA PMID:12938931; HDA PMID:20061580
- AT2G37220: located in, HDA PMID:12938931
- AT2G37400: located in, HDA PMID:12938931; HDA PMID:20061580
- AT2G37930: located in, HDA PMID:12938931
- AT2G38550: located in, HDA PMID:12766230; HDA PMID:12938931; HDA PMID:20061580
- AT2G41130: located in, HDA PMID:12938931
- AT2G42770 (Peroxisomal membrane 22 kDa (Mpv17/PMP22) family protein): located in, HDA PMID:12766230; HDA PMID:12938931; HDA PMID:20061580
- AT2G43030: located in, HDA PMID:20061580
- AT2G43630: located in, HDA PMID:12938931
- AT2G44640: is active in, IBA | located in, HDA PMID:12766230; HDA PMID:12938931; HDA PMID:20061580
- AT2G47250: located in, HDA PMID:12938931
- AT3G02450: located in, HDA PMID:20061580
- AT3G02900: located in, HDA PMID:20061580
- AT3G08640: located in, HDA PMID:12766230; HDA PMID:20061580
- AT3G08920: located in, HDA PMID:20061580
- AT3G09580: located in, HDA PMID:12766230; HDA PMID:20061580
- AT3G10840: located in, HDA PMID:12938931; HDA PMID:20061580
- AT3G11560 (LETM1-like protein): located in, HDA PMID:12938931; HDA PMID:20061580
- AT3G11630: located in, HDA PMID:12938931
- AT3G11950: located in, HDA PMID:12766230; HDA PMID:20061580
- AT3G13070: located in, HDA PMID:20061580
- AT3G13930: located in, HDA PMID:12938931
- AT3G18420: located in, HDA PMID:12766230; HDA PMID:20061580
- AT3G20390: located in, HDA PMID:20061580
- AT3G22520: located in, HDA PMID:12938931
- AT3G22620: located in, HDA PMID:12766230
- AT3G25410: is active in, IBA | located in, IDA PMID:19542295; IEA
- AT3G25680: located in, HDA PMID:20061580
- AT3G27100: located in, HDA PMID:12938931
- AT3G28220: located in, HDA PMID:12938931
- AT3G32930: located in, HDA PMID:12766230
- AT3G43520: located in, HDA PMID:12938931; HDA PMID:20061580
- AT3G45450: located in, HDA PMID:20061580
- AT3G47070: located in, HDA PMID:12938931
- AT3G48420: located in, HDA PMID:12938931
- AT3G49560: located in, HDA PMID:12766230; HDA PMID:12938931; HDA PMID:20061580
- AT3G51140: located in, HDA PMID:12766230; HDA PMID:12938931; HDA PMID:20061580
- AT3G51870: located in, HDA PMID:12766230
- AT3G52230: located in, HDA PMID:12766230; HDA PMID:12938931; HDA PMID:20061580
- AT3G52960: located in, HDA PMID:20061580
- AT3G53560: located in, HDA PMID:20061580
- AT3G53630: located in, IDA PMID:33108535; IPI with GUN1 PMID:33108535
- AT3G54210 (Ribosomal protein L17 family protein): located in, HDA PMID:20061580
- AT3G56160: located in, HDA PMID:12938931; IEA
- AT3G57280: located in, HDA PMID:12766230; HDA PMID:12938931; HDA PMID:20061580
- AT3G58610: located in, HDA PMID:12938931
- AT3G59840 (allyl alcohol dehydrogenase-like protein): located in, HDA PMID:12938931
- AT3G60590: located in, HDA PMID:12766230
- AT3G60750: located in, HDA PMID:12766230
- AT3G61870: located in, HDA PMID:12766230; HDA PMID:12938931; HDA PMID:20061580
- AT4G00290: located in, HDA PMID:12938931; HDA PMID:20061580
- AT4G01150 (CURVATURE THYLAKOID 1A-like protein): located in, HDA PMID:12938931
- AT4G01310: located in, HDA PMID:12938931; HDA PMID:20061580
- AT4G02530: located in, HDA PMID:20061580
- AT4G10790: located in, IDA PMID:30087208
- AT4G12060: located in, HDA PMID:12938931; HDA PMID:20061580
- AT4G13010: located in, HDA PMID:20061580
- AT4G13130: located in, HDA PMID:12938931
- AT4G13590: colocalizes with, IDA PMID:29734002 | located in, HDA PMID:12766230; IDA PMID:29734002; IDA PMID:30169890
- AT4G16155 (dihydrolipoamide dehydrogenase): located in, HDA PMID:12938931; HDA PMID:20061580
- AT4G17560: located in, HDA PMID:12938931; HDA PMID:20061580
- AT4G19390: located in, HDA PMID:20061580
- AT4G22840: is active in, IBA | located in, IDA PMID:19542295; IDA PMID:28351992; IEA
- AT4G25370: located in, HDA PMID:12938931; HDA PMID:20061580
- AT4G26670: is active in, IBA | located in, HDA PMID:12766230
- AT4G27700 (Rhodanese/Cell cycle control phosphatase superfamily protein): located in, HDA PMID:20061580
- AT4G30620 (Putative BCR, YbaB family COG0718): located in, HDA PMID:12938931; HDA PMID:20061580
- AT4G31040: located in, IDA PMID:31665522; IEA
- AT4G31530: located in, HDA PMID:12938931
- AT4G31690 (transcriptional factor B3 family protein): located in, HDA PMID:12938931
- AT4G32250: located in, IDA PMID:28283569
- AT4G36530: located in, HDA PMID:20061580
- AT4G37920 (endoribonuclease E-like protein): located in, HDA PMID:12938931
- AT4G39960: located in, HDA PMID:20061580
- AT4G39970: located in, HDA PMID:12938931
- AT5G01590: located in, HDA PMID:12766230; HDA PMID:12938931; HDA PMID:20061580
- AT5G02940: located in, HDA PMID:12766230; HDA PMID:12938931; HDA PMID:20061580
- AT5G03880: located in, HDA PMID:20061580
- AT5G03900: is active in, IDA PMID:41086111; IBA | located in, HDA PMID:12938931; HDA PMID:20061580
- AT5G06220: located in, HDA PMID:20061580
- AT5G08540: located in, HDA PMID:12766230; HDA PMID:12938931; HDA PMID:20061580
- AT5G08690: located in, HDA PMID:12938931
- AT5G10160: located in, HDA PMID:20061580
- AT5G11250: is active in, IDA PMID:40552656
- AT5G12470: located in, HDA PMID:12766230; HDA PMID:12938931; HDA PMID:20061580
- AT5G13720: located in, HDA PMID:12766230; HDA PMID:20061580
- AT5G14910: located in, HDA PMID:20061580
- AT5G16010: located in, HDA PMID:12938931; HDA PMID:20061580
- AT5G16660: located in, HDA PMID:12938931; HDA PMID:20061580
- AT5G17630: located in, HDA PMID:20061580
- AT5G17670: located in, HDA PMID:12938931
- AT5G19750: located in, HDA PMID:12766230; HDA PMID:20061580
- AT5G19760: located in, HDA PMID:12938931
- AT5G19940: located in, HDA PMID:12766230; HDA PMID:12938931; HDA PMID:20061580
- AT5G23890 (GPI-anchored adhesin-like protein): located in, HDA PMID:12766230; HDA PMID:12938931; HDA PMID:20061580
- AT5G24650: located in, HDA PMID:12766230; HDA PMID:12938931; HDA PMID:20061580
- AT5G24690: located in, HDA PMID:12766230; HDA PMID:12938931; HDA PMID:20061580
- AT5G28750: located in, HDA PMID:12938931
- AT5G35170: located in, HDA PMID:12938931
- AT5G35970: located in, HDA PMID:12938931
- AT5G38520: located in, HDA PMID:12938931; HDA PMID:20061580
- AT5G39220: is active in, IDA PMID:35639691; IBA | located in, IEA
- AT5G39410 (Saccharopine dehydrogenase): located in, HDA PMID:12938931; HDA PMID:20061580
- AT5G39980: located in, IDA PMID:29053825
- AT5G40100: located in, HDA PMID:12938931
- AT5G42960: located in, HDA PMID:12938931; HDA PMID:20061580
- AT5G43530: located in, HDA PMID:12938931
- AT5G43745 (ion channel POLLUX-like protein, putative (DUF1012)): located in, HDA PMID:12938931; HDA PMID:20061580
- AT5G47190: located in, HDA PMID:12938931; HDA PMID:20061580
- AT5G52410: located in, HDA PMID:20061580
- AT5G52540: located in, HDA PMID:12766230; HDA PMID:20061580
- AT5G55220: located in, HDA PMID:12766230; HDA PMID:12938931
- AT5G55510: is active in, IBA | located in, HDA PMID:12766230
- AT5G58330: located in, HDA PMID:12938931
- AT5G59250: located in, HDA PMID:12766230; HDA PMID:12938931; HDA PMID:20061580; IDA PMID:30482788
- AT5G62720: located in, HDA PMID:12766230; HDA PMID:12938931; HDA PMID:20061580
- AT5G64430: located in, HDA PMID:12938931
- AT5G65220: located in, HDA PMID:12938931
- AT5G65250 (uncharacterized protein): located in, HDA PMID:20061580
- AT5G66650: located in, IDA PMID:31182842
- ATH13: located in, HDA PMID:12938931; IDA PMID:18390807; IDA PMID:24117441; IEA
- ATNTT2 (TLC ATP/ADP transporter): located in, HDA PMID:12766230; HDA PMID:20061580
- ATPC1 (ATPase, F1 complex, gamma subunit protein): located in, HDA PMID:12938931; HDA PMID:20061580
- ATPD: located in, HDA PMID:12938931; HDA PMID:20061580
- atpE: located in, HDA PMID:20061580
- ATS2: located in, HDA PMID:12766230; HDA PMID:20061580
- AVP1: located in, HDA PMID:12938931
- BASS2 (Sodium Bile acid symporter family): is active in, IBA | located in, HDA PMID:12766230; IDA PMID:19542295; HDA PMID:20061580; IEA
- BAT5: is active in, IBA | located in, IMP PMID:19542295; IMP PMID:19633020; IEA
- BCA4: located in, HDA PMID:12938931
- BCCP2: located in, HDA PMID:20061580
- CA1: is active in, IDA PMID:35036152 | located in, HDA PMID:12766230; HDA PMID:12938931; HDA PMID:20061580
- CA2: located in, HDA PMID:12938931; HDA PMID:20061580
- CAC1: located in, HDA PMID:20061580
- CAC2: located in, HDA PMID:12938931
- CAC3: located in, HDA PMID:12766230; HDA PMID:12938931; HDA PMID:20061580
- CAO: located in, HDA PMID:12938931
- CAT1: located in, HDA PMID:12938931
- CAT3: located in, HDA PMID:12938931
- CDF1: located in, HDA PMID:12938931; HDA PMID:20061580; IDA PMID:24151298; IEA
- CDS5: located in, HDA PMID:12938931; HDA PMID:20061580
- CDSP32: located in, HDA PMID:12938931; IDA PMID:33326777
- CHL-CPN10: located in, HDA PMID:20061580
- CHLM: located in, IDA PMID:11784318; HDA PMID:12938931; HDA PMID:20061580
- CJD1: located in, HDA PMID:12938931; HDA PMID:20061580
- CLC2: located in, HDA PMID:12938931
- CLP2: located in, HDA PMID:12766230; HDA PMID:12938931; HDA PMID:20061580
- CLPB4: located in, HDA PMID:20061580
- CLPC1: is active in, IBA | located in, HDA PMID:12766230; HDA PMID:12938931; HDA PMID:20061580
- clpP: located in, HDA PMID:20061580
- CLPP3: located in, HDA PMID:12938931; HDA PMID:20061580
- CLPP4: located in, HDA PMID:12938931; HDA PMID:20061580
- CLPP5: located in, HDA PMID:12766230; HDA PMID:12938931; HDA PMID:20061580
- CLPP6: located in, HDA PMID:12938931; HDA PMID:20061580
- CLPR1: located in, HDA PMID:20061580
- CLPR4: located in, HDA PMID:12938931; HDA PMID:20061580
- COR15A: located in, HDA PMID:12938931
- COR15B: located in, HDA PMID:12938931
- COR314-TM2: located in, IDA PMID:18643950
- COR413IM1: located in, IDA PMID:18643950
- CP12-1: located in, HDA PMID:20061580
- CP31B: located in, HDA PMID:12938931
- cpHsc70-1: located in, HDA PMID:12938931
- cpHsc70-2: located in, HDA PMID:12938931
- CPN20: located in, HDA PMID:12766230; HDA PMID:12938931; HDA PMID:20061580
- CPN60A: located in, HDA PMID:12938931; HDA PMID:20061580
- CPN60B: located in, HDA PMID:12766230; HDA PMID:12938931
- Cpn60beta2: located in, HDA PMID:12938931; HDA PMID:20061580
- Cpn60beta4: located in, HDA PMID:20061580
- CR88: located in, HDA PMID:12938931
- CRB: located in, HDA PMID:12938931
- CRD1: located in, HDA PMID:12938931; HDA PMID:20061580
- CSP41A: located in, HDA PMID:12938931
- CUE1 (Glucose-6-phosphate/phosphate translocator-like protein): located in, HDA PMID:12766230
- CUL2: located in, HDA PMID:12938931
- CXIP1: located in, HDA PMID:20061580
- CYP97A3: located in, HDA PMID:20061580
- CYP97B3: located in, HDA PMID:20061580
- DAL1: is active in, IBA | located in, IDA PMID:23118188; IEA
- DEG2 (DEGP protease 2): located in, HDA PMID:20061580
- DELTA-TIP: located in, HDA PMID:12766230
- DHAR3: located in, HDA PMID:12938931
- DiT1: located in, HDA PMID:12766230; HDA PMID:12938931; HDA PMID:20061580
- DIT2.1: located in, HDA PMID:12766230; HDA PMID:12938931; HDA PMID:20061580
- DMS11: located in, HDA PMID:12938931
- DRP3A: located in, IDA PMID:11706203
- EDS5: is active in, IBA | located in, IDA PMID:23333976; IDA PMID:23757404

GO term: chloroplast envelope
The double lipid bilayer enclosing the chloroplast and separating its contents from the rest of the cytoplasm; includes the intermembrane space.
Identifier: GO:0009941
Parent terms: is a plastid envelope; part of chloroplast
Child terms with annotated genes: chloroplast membrane (308); chloroplast intermembrane space (6)
